GO term: 3'-tyrosyl-DNA phosphodiesterase activity
Species: Rattus norvegicus
Database: Gene Ontology annotations
Description: Catalysis of the hydrolysis of 3'-phosphotyrosyl groups formed as covalent intermediates (in DNA backbone breakage) between DNA topoisomerase I and DNA.
Identifier: GO:0017005
Parent terms: is a tyrosyl-DNA phosphodiesterase activity
Aspect: molecular function
Evidence codes: IBA biological aspect of ancestor; ISO sequence orthology; ISS sequence or structural similarity

Genes annotated directly (1):
- Tdp1 (tyrosyl-DNA phosphodiesterase 1): enables, ISS; IBA; ISO
